Organism: Homo sapiens
Source: Enrichr library Jensen TISSUES
Set type: genes or proteins expressed in a tissue or cell type
Resource: http://tissues.jensenlab.org/

Genes (22):
- BZW1 (basic leucine zipper and W2 domains 1)
- DPT (dermatopontin)
- HTRA1 (HtrA serine peptidase 1)
- HVCN1 (hydrogen voltage gated channel 1)
- ICAM3 (intercellular adhesion molecule 3)
- LMAN1 (lectin, mannose binding 1)
- LUC7L3 (LUC7 like 3 pre-mRNA splicing factor)
- MEG8 (maternally expressed 8, small nucleolar RNA host gene)
- NECTIN4 (nectin cell adhesion molecule 4)
- OCA2 (OCA2 melanosomal transmembrane protein)
- OCEL1 (occludin/ELL domain containing 1)
- PRKAR1B (protein kinase cAMP-dependent type I regulatory subunit beta)
- PSMA6 (proteasome 20S subunit alpha 6)
- SENP8 (SUMO peptidase family member, NEDD8 specific)
- SLAMF1 (signaling lymphocytic activation molecule family member 1)
- SLC9C1 (solute carrier family 9 member C1)
- STX1B (syntaxin 1B)
- SYN3 (synapsin III)
- TNFRSF14 (TNF receptor superfamily member 14)
- UBASH3A (ubiquitin associated and SH3 domain containing A)
- USE1 (unconventional SNARE in the ER 1)
- VPS37C (VPS37C subunit of ESCRT-I)

Gene list: Vero_cell
